# TG(20:4(5Z,8Z,11Z,14Z)/20:2n6/22:2(13Z,16Z))

Organism: Homo sapiens
Source: Harmonizome dataset HMDB Metabolites of Enzymes
Set type: metabolite
Association: protein-metabolite associations by manual literature curation
Measurement: association by literature curation

Genes (34):
- APOA1 (apolipoprotein A1)
- APOA4 (apolipoprotein A4)
- APOA5 (apolipoprotein A5)
- APOB (apolipoprotein B)
- APOC3 (apolipoprotein C3)
- APOE (apolipoprotein E)
- CD36 (CD36 molecule (CD36 blood group))
- CEL (carboxyl ester lipase)
- CES1 (carboxylesterase 1)
- CETP (cholesteryl ester transfer protein)
- CPT1A (carnitine palmitoyltransferase 1A)
- CPT1B (carnitine palmitoyltransferase 1B)
- CPT2 (carnitine palmitoyltransferase 2)
- DGAT1 (diacylglycerol O-acyltransferase 1)
- DGAT2 (diacylglycerol O-acyltransferase 2)
- LIPA (lipase A, lysosomal acid type)
- LIPC (lipase C, hepatic type)
- LIPE (lipase E, hormone sensitive type)
- LIPF (lipase F, gastric type)
- LIPG (lipase G, endothelial type)
- LPL (lipoprotein lipase)
- MGLL (monoglyceride lipase)
- MOGAT1 (monoacylglycerol O-acyltransferase 1)
- MOGAT2 (monoacylglycerol O-acyltransferase 2)
- MOGAT3 (monoacylglycerol O-acyltransferase 3)
- MTTP (microsomal triglyceride transfer protein)
- P4HB (prolyl 4-hydroxylase subunit beta)
- PLB1 (phospholipase B1)
- PNLIP (pancreatic lipase)
- PNLIPRP1 (pancreatic lipase related protein 1)
- PNLIPRP2 (pancreatic lipase related protein 2 (gene/pseudogene))
- PNPLA3 (patatin like domain 3, 1-acylglycerol-3-phosphate O-acyltransferase)
- PNPLA4 (patatin like domain 4, phospholipase and triacylglycerol lipase)
- SLC27A1 (solute carrier family 27 member 1)

Link: http://www.hmdb.ca/metabolites/HMDB54200
